# LBX2 (ladybird homeobox 2)

Organism: Homo sapiens
Source: ChEA3 tissue library, other lower GI
Content: genes co-expressed with the factor in samples of this tissue

Co-expressed genes (300):
TLX1, RP11-96C23.11, BPHL, PFN1P9, FAM25G, RP11-77K12.5, HNRNPA1P33, SULT1A3, MYH1, MALL, KRT89P, RP11-64D22.5, IFNWP19, TMEM238L, ALX3, AL365273.1, RP11-141C7.2, C5orf67, SEC16B, GIMD1, MS4A15, PTCHD3P1, VPS11, IFITM4P, NKX2-2,
MOXD2P, MYH2, NBPF4, ENPP7P7, RPS9P1, AP003419.11, CEACAM20, HMGN2P47, ZBTB45P1, FBP2, RP5-875O13.7, SULT1A4, NBPF7P, MYADML2, ENPP7P3, ANTXRL, PDXDC1, PTMAP4, CPLX3, SLC25A24P1, RP11-440I14.4, CYP4F25P, ANTXRLP1, FAM27B, RP11-69H7.2,
RP11-529I21.2, CYP4F23P, AKR1C8, AC025263.3, RP11-505K9.4, AC096579.13, RBMY2TP, RP11-343C2.9, RP11-157L3.6, RBMY2EP, TRBV27, PHB1P8, RP11-141C7.5, HSFY2, CTXN2, TRGV5, CH17-478G19.2, PFN1P3, RP11-123K3.4, LRRC77P, PFN1P4, MT1CP, RP11-586K12.13, VENTXP6, RP11-15B24.3,
SERPINA15P, API5P2, NBPF6, GPR79P, AC010642.2, PPP1R2P1, GS1-600G8.4, BMS1P7, TRGV3, XXBAC-BPG181B23.6, SULT1A1, TMEM247, PCBP2, TRGV4, AC093724.2, DEFB131A, OR10Y1P, RP11-690I21.3, RP11-1223D19.2, RP11-474N8.9, AC130709.1, TRGV1, RP11-481L19.3, ZBTB32, PDZK1P1,
ST3GAL1P1, FAM187B2P, TRBV11-1, TRPM5, RP11-481L19.2, BMS1P3, FLVCR2, NIPA2P1, OR8B1P, RP11-84A14.6, RP11-425L10.1, AC027682.1, AC090958.5, RP11-23J9.6, KDM8, NBPF5P, RP3-465N24.5, RP11-403I13.9, AC007228.8, RP11-12A20.11, OVCA2, RP13-210D15.9, RPL23AP1, AP1B1P1, XX-FW81066F1.2,
FAM74A3, ATXN3L, LY6L, OR5BA1P, FADS2B, RP11-885B4.2, RP5-1059H15.1, SLC6A21P, LILRP2, AC243587.1, HMGN2P5, BMS1P21, RP11-741G21.1, IMPA1P1, FAM25A, BP-2171C21.2, STRIP1, ENPP7P2, AC213203.1, PPP2R2D, AC073464.7, RP4-614O4.11, SVIL2P, RP1-172N19.1, RP11-214K3.25,
RP11-433C9.3, XKR7, AC005779.2, CTD-2547E10.6, LA16C-306E5.2, MRPS6P2, RP11-536C10.20, OR5BK1P, SNX18P2, DEFB109B, RP11-508N22.9, FIGNL2, PKD1L3, RP11-250H24.2, RP11-345F18.1, HMGN2P28, HCG22, RP5-937E21.8, AP005242.1, AF213884.1, OR5BT1P, RP11-382B18.5, SLC25A24P2, RP11-100G15.12, ALPP,
AC114737.3, CTC-250P20.2, UBE2L2, NME2P1, RP11-403I13.4, FOXD3, ABCB1, RP11-368M16.7, CALR4P, RP11-392E22.5, ACTN3, AP002884.2, ENPP7P4, RP11-23J9.3, ABHD16A, PGBD4P3, CCDC196, FAM86FP, GLUD1P6, POLDIP2, CTD-2134P3.2, OR2U1P, HMGN2P20, CCDC179, SPTLC1P1,
SNX18P26, GREP1, RP13-726E6.2, PAGE5, RP11-454P7.3, SPDYE18, IGKJ2, FMO2, CTC-295J13.3, HNRNPA1P7, RP11-756A22.7, RP11-58C22.1, HNRNPA1P9, RP11-402G3.5, PFN1P6, HCG27, RP11-403P17.5, RPL12P14, AC055876.1, REP15, HNRNPA1P62, RP11-83J16.3, RP11-495P10.9, C3orf85, UOX,
IL36RN, SIGLEC6, RPS21P4, CDRT15, PRAC2, MGAM2, BTG1P1, RP11-262H14.11, PFN1P10, KRTAP5-2, RP11-478C6.2, SIGLEC17P, RP11-303G3.6, PARP4P3, PCBP2P1, RPL23AP18, OOSP1, FAM238A, CTC-479C5.6, TRBV11-3, RP11-193F5.4, RP4-803A2.2, PGAM2, NUP210P3, DEFB109D,
GS1-259H13.13, RPL7P60, PRSS51, RPL23AP51, HMGN2P27, ACSM4, KRT73, HTR3E, LMAN1L, AC092573.2, RP11-236F9.2, PIK3R6, IL9R, RHOBTB2, HNRNPA1P17, SMIM2, CPSF1P1, RP11-40F6.1, MED28P7, RPL23AP11, AC144568.4, IGHVII-44-2, TRGV2, ESRRAP2, RP11-128B16.5,
NBPF22P, ZNF705EP, NLRP3P1, TUBA8, RP11-1281K21.2, RP5-875O13.6, IGHE, MT1DP, OR8T1P, RP11-274B21.12, RP11-576N17.3, RP11-212P7.1, RP11-343C2.7, CDRT15P1, CSPG4P13, CYP4A26P, RP3-370M22.8, GOLGA8M, RP11-12A20.13, CD99P1, IDSP1, DNMT3L, RBBP4P2, HMGN2P35, RNY4P13
